Organism: Homo sapiens
Source: DisGeNET, all sources
Class: Mental or Behavioral Dysfunction

Score 0.3 or more (1):
IFNA2

Score 0.1 to 0.3 (1):
- SCN9A (sodium voltage-gated channel alpha subunit 9)

Score below 0.1, mostly text-mined (39):
NGF, SCN11A, COMT, FAAH, OPRK1, TRPA1, ABCA4, ADCYAP1, ADRB2, ACE, FAP, GCH1, GDNF, GH1, GNA12, IGFALS, LRP2, P2RX7, PEPD, SCN10A, SOD1, TACR1, TWIST1, TRPV1, XIST,
ZNF35, BSND, URI1, ARTN, ASIC3, CPSF4, MCF2L2, MCF2L, ARL2BP, REM1, MZB1, SEMA6A, MED25, KCNK18

Disease: Pain Disorder
UMLS: C0391976
